# Arthritis, Rheumatoid

Organism: Homo sapiens
Source: Harmonizome dataset dbGAP Gene-Trait Associations
Set type: trait
Association: gene-trait associations curated from genetic association studies
Measurement: genetic association by data aggregation from genome-wide association and other genetic association studies

Genes (59):
TSBP1 PTPN22 NFKBIE CCR6 ARID5B PLD4 TRAF1 ANXA3 ANKRD55 IL2RA TNPO3 APOM SPRED2 PDE2A CD40 AIRE PFKL CTLA4 PADI4 PTPN2 CCL21 PSMA4 MACIR SPSB1 FAM107A
KIF5A GALNT18 RIT2 MMEL1 ENOX1 MDGA2 ZNF175 STAT4 SLC6A11 PRKCH MOB3B PHACTR3 N4BP1 LINC00452 BLTP1 ETFA LOC100130458 REL RCHY1 ZNF774 CD247 TNFAIP3 PON1 LOC399716 ARHGEF3
GCH1 CERS6 CDK6 UBASH3A PRKCB BLK TRHDE SH2B3 ANAPC4
